Organism: Homo sapiens
Source: Harmonizome dataset HMDB Metabolites of Enzymes
Set type: metabolite
Association: protein-metabolite associations by manual literature curation
Measurement: association by literature curation

Genes (34):
- MOGAT1 (monoacylglycerol O-acyltransferase 1)
- MOGAT2 (monoacylglycerol O-acyltransferase 2)
- CPT1B (carnitine palmitoyltransferase 1B)
- APOA1 (apolipoprotein A1)
- LIPE (lipase E, hormone sensitive type)
- CEL (carboxyl ester lipase)
- P4HB (prolyl 4-hydroxylase subunit beta)
- CD36 (CD36 molecule (CD36 blood group))
- APOB (apolipoprotein B)
- PNPLA4 (patatin like domain 4, phospholipase and triacylglycerol lipase)
- LIPF (lipase F, gastric type)
- APOA4 (apolipoprotein A4)
- CPT1A (carnitine palmitoyltransferase 1A)
- LPL (lipoprotein lipase)
- APOA5 (apolipoprotein A5)
- LIPG (lipase G, endothelial type)
- CPT2 (carnitine palmitoyltransferase 2)
- PLB1 (phospholipase B1)
- PNLIPRP2 (pancreatic lipase related protein 2 (gene/pseudogene))
- PNLIP (pancreatic lipase)
- CETP (cholesteryl ester transfer protein)
- LIPA (lipase A, lysosomal acid type)
- MTTP (microsomal triglyceride transfer protein)
- DGAT2 (diacylglycerol O-acyltransferase 2)
- MGLL (monoglyceride lipase)
- LIPC (lipase C, hepatic type)
- APOE (apolipoprotein E)
- PNLIPRP1 (pancreatic lipase related protein 1)
- MOGAT3 (monoacylglycerol O-acyltransferase 3)
- PNPLA3 (patatin like domain 3, 1-acylglycerol-3-phosphate O-acyltransferase)
- SLC27A1 (solute carrier family 27 member 1)
- DGAT1 (diacylglycerol O-acyltransferase 1)
- APOC3 (apolipoprotein C3)
- CES1 (carboxylesterase 1)

Gene list: TG(14:0/20:3n6/22:1(13Z))
Link: http://www.hmdb.ca/metabolites/HMDB42614
